Organism: Homo sapiens
Source: Harmonizome dataset CCLE Cell Line Gene Mutation Profiles
Set type: cell line
Association: gene-cell line associations by mutation of gene in cell line
Measurement: gene mutation by hybrid capture sequencing

Genes (82):
- EPHA6 (EPH receptor A6)
- CEP43 (centrosomal protein 43)
- TCF21 (transcription factor 21)
- NPM1 (nucleophosmin 1)
- NFIA (nuclear factor I A)
- EPHA4 (EPH receptor A4)
- NEK3 (NIMA related kinase 3)
- CUBN (cubilin)
- PRKDC (protein kinase, DNA-activated, catalytic subunit)
- PIK3C2G (phosphatidylinositol-4-phosphate 3-kinase catalytic subunit type 2 gamma)
- MAP2K6 (mitogen-activated protein kinase kinase 6)
- APC (APC regulator of Wnt signaling pathway)
- BRD2 (bromodomain containing 2)
- AAK1 (AP2 associated kinase 1)
- RECQL4 (RecQ like helicase 4)
- SORL1 (sortilin related receptor 1)
- ADAM28 (ADAM metallopeptidase domain 28)
- NUP98 (nucleoporin 98 and 96 precursor)
- ALPK2 (alpha kinase 2)
- VEGFC (vascular endothelial growth factor C)
- RPS6KA5 (ribosomal protein S6 kinase A5)
- CHD1 (chromodomain helicase DNA binding protein 1)
- BLM (BLM RecQ like helicase)
- FLI1 (Fli-1 proto-oncogene, ETS transcription factor)
- MAP3K1 (mitogen-activated protein kinase kinase kinase 1)
- ILK (integrin linked kinase)
- ADAM17 (ADAM metallopeptidase domain 17)
- PIK3CD (phosphatidylinositol-4,5-bisphosphate 3-kinase catalytic subunit delta)
- CDK11B (cyclin dependent kinase 11B)
- RPS6KB1 (ribosomal protein S6 kinase B1)
- MAP3K19 (mitogen-activated protein kinase kinase kinase 19)
- EWSR1 (EWS RNA binding protein 1)
- NCAM1 (neural cell adhesion molecule 1)
- AKAP12 (A-kinase anchoring protein 12)
- SLC6A8 (solute carrier family 6 member 8)
- ADGRG4 (adhesion G protein-coupled receptor G4)
- TAF1L (TATA-box binding protein associated factor 1 like)
- ABL2 (ABL proto-oncogene 2, non-receptor tyrosine kinase)
- STK25 (serine/threonine kinase 25)
- BAG4 (BAG cochaperone 4)
- CDC25A (cell division cycle 25A)
- KALRN (kalirin RhoGEF kinase)
- TRPS1 (transcriptional repressor GATA binding 1)
- KLK7 (kallikrein related peptidase 7)
- GRIA3 (glutamate ionotropic receptor AMPA type subunit 3)
- PAX3 (paired box 3)
- PGR (progesterone receptor)
- GUCY2C (guanylate cyclase 2C)
- TXK (TXK tyrosine kinase)
- HIF1A (hypoxia inducible factor 1 subunit alpha)
- MIEN1 (migration and invasion enhancer 1)
- TNK1 (tyrosine kinase non receptor 1)
- CNTRL (centriolin)
- WLS (Wnt ligand secretion mediator)
- BTG1 (BTG anti-proliferation factor 1)
- RGS22 (regulator of G protein signaling 22)
- MAF (MAF bZIP transcription factor)
- TGFBR2 (transforming growth factor beta receptor 2)
- HNF1A (HNF1 homeobox A)
- CLTCL1 (clathrin heavy chain like 1)
- NR1H2 (nuclear receptor subfamily 1 group H member 2)
- COL3A1 (collagen type III alpha 1 chain)
- TTN (titin)
- KAT7 (lysine acetyltransferase 7)
- CXCL12 (C-X-C motif chemokine ligand 12)
- MYO3B (myosin IIIB)
- TP63 (tumor protein p63)
- FN1 (fibronectin 1)
- ATP10A (ATPase phospholipid transporting 10A (putative))
- TFDP1 (transcription factor Dp-1)
- CLK2 (CDC like kinase 2)
- CACNB2 (calcium voltage-gated channel auxiliary subunit beta 2)
- STK16 (serine/threonine kinase 16)
- MECOM (MDS1 and EVI1 complex locus)
- MSH3 (mutS homolog 3)
- ACACA (acetyl-CoA carboxylase alpha)
- FZD1 (frizzled class receptor 1)
- ITGB1 (integrin subunit beta 1)
- ITPR2 (inositol 1,4,5-trisphosphate receptor type 2)
- BRCA2 (BRCA2 DNA repair associated)
- MAP3K13 (mitogen-activated protein kinase kinase kinase 13)
- STK31 (serine/threonine kinase 31)

Set: DM3
cell line derived from pleura (Cancer Cell Line Encyclopedia)
